Transcription factor: ZBTB24 (zinc finger and BTB domain containing 24)
Species: Homo sapiens
Database: ChEA3 tissue library, upper GI
Content: genes co-expressed with the factor in samples of this tissue

Co-expressed genes (300):
DDX5, ARPP19, GTF2I, TMPPE, GNL3L, IPO7, DDX3Y, YWHAZP6, EEF1A1P36, POM121, HK1, ARFGEF2, STARD7, DIAPH1, EXOC7, UPF1, MTMR8, HEATR1, CAPRIN1, RRAS2, RTKN, GDI2, RP11-417L14.1, RP11-598P20.3, MYC,
KCTD9, GCM2, SLC25A39P1, RPA4, SENP3, MTOR, RP11-302I18.1, ELL, HDLBP, FAM199X, AHCTF1, LRPPRC, RPL9P31, AC011290.5, CRYZP1, EIF4G1, CHMP4B, NUP188, MYL12BP2, NDUFB4P1, POSTN, PRPS1P2, EEF2, KDM5D, NXT1P1,
PRKDC, DDO, RP3-468K18.6, ENO1P1, GAPDHP61, PDS5A, ATP2A2, TP53TG5, MTSS2, CCDC71, CTD-3066C23.1, TOMM70, CHD8, IQGAP1, PKDREJ, ITPRID2, SLC38A1, FAT1, MYORG, IGLV5-52, SORCS2, APP, SEC16A, HNRNPL, DCTN1,
PARP14, LSM14B, TRRAP, HNRNPK, DLST, NONO, SERINC1, RANGAP1, MSN, CLPTM1, EPOP, SF3B3, CSDE1, DTX3L, PRPF8, CNOT1, PANK4, CANX, GANAB, EIF3FP3, DDX21, AC112229.1, CTNNB1, ZNF572, ZC3H7B,
UBQLN1, MTMR4, ADAR, ATP5MF-PTCD1, TRIM26, GRHL2, CD109, KRTAP5-4, ANAPC1, CS, RPL7AP14, LAMC1, OR7E7P, RPSAP47, NUDT4B, NUDT4P2, LARP1, UTP20, SETD2, PRRC2B, SPTAN1, USP9Y, PTBP3, CHD4, INPP5E,
AZIN1, SMCR8, PTDSS1, PLEC, RP11-1042B17.2, FLII, HSPA8P18, STIP1, EIF3C, LIMK2, ARFGAP2, RPS6KA4, CAB39, MYOF, GTF2IP4, RUSF1, CORO1C, POLR2A, CTD-2010I16.1, OGT, BIVM-ERCC5, ANKRD52, MFN2, DLG5, SIPA1L1,
SHMT1, TSSK5P, ITGA6, U2AF2, IARS1, PPAN-P2RY11, ACTR3, RP11-73M18.2, KRT18P17, MYH9, MARS1, CNTN6, PDLIM5, TAS2R19, DHX9, TMEM81, ENTPD7, PTPN11, AP1G1, ISY1-RAB43, RP11-529F4.1, GFM1, AEN, ATP1A1, TMX2P1,
PRPF19, NOP2, ANXA2P1, YWHAZP5, LMNB1, BCAP31, PLRG1, POLE, EIF4G2, FAM53A, NFE2L1, PYCR3, RAPGEF1, EPRS1, HSP90AB1, AL022067.1, ZMYND11, AMBRA1, SPG11, SLC39A14, GOLGA3, SRCAP, DYNC1H1, ARHGEF11, DOCK5,
IARS2, YWHAG, ADAM10, PPP1R10, SLC2A3P4, SH2D2A, TSSK6, TAOK2, LGALS3BP, HNRNPU, PLEKHA8, HUWE1, TRANK1, TRIO, MCMBP, PRNP, RP11-280O24.3, HSPA8P4, CAPN1, PPP1CA, SPAG9, XRCC6, PPP3R1, GCN1, QRFP,
RP11-32B5.1, ICE1, TP53BP1, HSPA9, MFSD6, ALDH18A1, PKM, VSTM5, CAV1, ATP6V1C1, DHTKD1, MMP14, CSE1L, OPA1, HECTD1, ELF4, SNRNP200, RP11-989E6.13, UTP4, NSUN2, PSKH1, CTD-2033A16.2, OAS2, CCNE1, ZMPSTE24,
RP11-262H14.5, CLIP4, GJA3, VN1R81P, ACTBP9, TCF20, TRAPPC10, EIF3B, PDIA3, YBX1, GBF1, MSH4, RP11-274B21.4, LMNA, CD44, OXSR1, TJP1, GTF3C1, FASN, CDV3, ZFY, DST, EIF4H, SRRM5, NUP98,
GART, ARHGAP21, LPGAT1, NECAB2, ULBP3, AC005336.4, GPR75, ADAMTS5, LRRC14, AC090945.1, NUTM2G, GSPT1, HMGN4, RP11-192M23.1, MCM7, VAV2, CLPTM1L, FHOD1, MCL1, RBBP5, DDX17, ACTN4, GPR39, ZNFX1, ELL2
